Disease: lung adenocarcinoma
Species: Rattus norvegicus
Database: Rat Genome Database disease ontology annotations
Description: A lung non-small cell carcinoma that derives from epithelial cells of glandular origin.
Identifier: DOID:3910
Synonyms: adenocarcinoma of lung; bronchogenic lung adenocarcinoma; LUAD; nonsmall cell adenocarcinoma; non-small cell lung adenocarcinoma; PADC
Parent terms: is a adenocarcinoma; is a lung non-small cell carcinoma
Child terms with annotated genes: bronchiolo-alveolar adenocarcinoma (13)
Evidence codes: IAGP association of genotype and phenotype; IDA direct assay; IEP expression pattern; ISO sequence orthology

Genes annotated directly (340):
- Abcb1b: ISO from CTD PMID:27602772
- Abce1: severity, ISO PMID:18788636
- Acsl4: ISO from CTD PMID:27602772
- Adam19: ISO from ClinVar PMID:27993330
- Adam28: ISO PMID:29882245 | disease progression, ISO PMID:30190423 | exacerbates, ISO PMID:26800504 | treatment, ISO PMID:20112342
- Adamtsl3: ISO from ClinVar PMID:27993330
- Adgrg6: ISO from ClinVar PMID:27993330
- Ahcy: ISO from CTD PMID:27602772
- Ahr: ISO from CTD PMID:12597446
- Akr1a1: disease progression, ISO PMID:30727821
- Alb: ISO from CTD PMID:19381893
- Aldh18a1: ISO from CTD PMID:27602772
- Aldoa (aldolase, fructose-bisphosphate A): ISO from CTD PMID:19381893
- Alk: ISO from CTD PMID:20979469; ISO from ClinVar PMID:27993330
- Alox12b: ISO from CTD PMID:30258081
- Alox5 (arachidonate 5-lipoxygenase): ISO from CTD PMID:30258081
- Alx1: ISO from ClinVar PMID:27993330
- Alx4: disease progression, ISO PMID:18978557
- Ampd1: severity, ISO PMID:34517527
- Anapc2: severity, ISO PMID:12036940
- Anp32a: ISO from CTD PMID:27602772
- Anxa1: ISO from CTD PMID:19381893
- Anxa5: ISO from CTD PMID:19381893
- Apc: ISO from ClinVar PMID:27993330
- Apex1: ISO from CTD PMID:27602772
- Apoa1: ISO from CTD PMID:19381893
- Apoc3: ISO PMID:19322776
- Aqp4 (aquaporin 4): ISO from CTD PMID:27602772
- Arg1: ISO from CTD PMID:27602772
- Arhgap35 (Rho GTPase activating protein 35): ISO from CTD PMID:27158780
- Arhgap44: ISO PMID:28527113
- Atp5pd: ISO from CTD PMID:19381893
- Atrx: disease progression, ISO PMID:31374064
- Axin2: disease progression, ISO PMID:30346805 | susceptibility, ISO PMID:16820935
- Azgp1: ISO PMID:17724461
- Bap1: ISO from CTD PMID:25231345
- Bhlhe41: ISO PMID:18223678
- Birc3: exacerbates, ISO PMID:33098370
- Birc5 (baculoviral IAP repeat-containing 5): ameliorates, ISO PMID:31964418 | disease progression, ISO PMID:31964418
- Braf: ISO from ClinVar PMID:12068308; ISO from CTD PMID:22135231
- Btk (Bruton tyrosine kinase): exacerbates, ISO PMID:32351880 | susceptibility, ISO PMID:31803536
- Bzw2: ISO from CTD PMID:27602772
- Cadm1: IEP PMID:16814249
- Calr: treatment, ISO PMID:18245558
- Capg: ISO from CTD PMID:19381893
- Cbx5: disease progression, ISO PMID:22900142
- Cbx7: ISO PMID:22214847
- Ccnd1: ISO PMID:28824300 | disease progression, ISO PMID:26681199 | treatment, ISO PMID:19355812
- Ccnd2: disease progression, ISO PMID:30308939
- Cct5: ISO from CTD PMID:27602772
- Cd163: ISO from ClinVar PMID:27993330
- Cd44 (CD44 molecule): ISO PMID:18091389 | disease progression, ISO PMID:29537891
- Cdc73 (cell division cycle 73): exacerbates, ISO PMID:21692036
- Cdh1: IDA PMID:16329148
- Cdk12: ISO from ClinVar
- Cdk4: ISO from ClinVar PMID:11756559; ISO PMID:9751261
- Cdk6: ISO PMID:10574260
- Chd4: ISO PMID:28486105 | ameliorates, ISO PMID:32228507 | susceptibility, ISO PMID:29667179
- Chrna3 (cholinergic receptor nicotinic alpha 3 subunit): ISO PMID:19223495; ISO PMID:24686516; ISO PMID:25233467 | susceptibility, ISO PMID:20554942; ISO PMID:24686516
- Chrna5: ISO PMID:19223495; ISO PMID:20124469; ISO PMID:23430818; 1 more | disease progression, ISO PMID:19577767 | susceptibility, ISO PMID:20554942; ISO PMID:23314339
- Chrnb4: ISO PMID:20124469; ISO PMID:22945651
- Clptm1l: ISO from CTD PMID:22675468; ISO PMID:24366883 | ameliorates, ISO PMID:24366883 | susceptibility, ISO PMID:19955392; ISO PMID:23738012; ISO PMID:23908149; 2 more
- Cmtr2: ISO from CTD PMID:27158780
- Col10a1: ISO PMID:33324550 | disease progression, ISO PMID:33324550
- Col6a5: susceptibility, ISO PMID:32193401
- Crebbp: ISO from CTD PMID:27158780
- Csf1r: ISO PMID:23702648
- Csrp3: ISO from CTD PMID:27602772
- Ctnnb1: ISO from ClinVar PMID:10192393
- Cxcr4: exacerbates, ISO PMID:19716197; ISO PMID:30103827
- Cyp1b1: ISO PMID:19358281
- Cyp24a1: ISO PMID:24736069 | ameliorates, ISO PMID:25519225; ISO PMID:27793774
- Cyp2a1: ISO from CTD PMID:18669584
- Ddr2 (discoidin domain receptor tyrosine kinase 2): ISO from CTD PMID:26206333; ISO from ClinVar PMID:27993330
- Dnmt3a: ISO from ClinVar PMID:21067377
- Dnmt3b: susceptibility, ISO PMID:15528220
- Dok1: disease progression, ISO PMID:20139980
- Dok2: ISO PMID:20139980 | disease progression, ISO PMID:20139980; ISO PMID:30475228 | exacerbates, ISO PMID:24255704
- Dok3 (docking protein 3): disease progression, ISO PMID:20139980
- Dot1l: ISO from CTD PMID:27158780
- Dpt: severity, ISO PMID:34517527
- Dusp26: severity, ISO PMID:34517527
- E2f1: ISO PMID:26695082
- E2f3: ISO PMID:16938365
- Eef2: exacerbates, ISO PMID:21554491
- Eef2k: ameliorates, ISO PMID:30522114
- Egf: ISO PMID:26625757
- Egfr: ISO from ClinVar PMID:15118073; ISO from CTD PMID:22071784 | disease progression, ISO PMID:26824984
- Ehf: disease progression, ISO PMID:41320721
- Ehmt2: disease progression, ISO PMID:20940408
- Eif2b1: ISO from CTD PMID:27602772
- Eif2b4: ISO from CTD PMID:24366584
- Eif2b5: ISO from CTD PMID:24366584
- Eif3e: ISO from CTD PMID:27602772
- Eml4: ISO from CTD PMID:22980554
- Emsy: ISO PMID:28824300
- Emx2: exacerbates, ISO PMID:21726823
- Eno1: ISO from CTD PMID:19381893
- Ep300: ISO from CTD PMID:27158780
- Erbb2: ISO from ClinVar PMID:15753357 | disease progression, ISO PMID:26824984
- Erbb3: disease progression, ISO PMID:26824984
- Erbb4: disease progression, ISO PMID:26824984
- Ercc1: ISO from CTD PMID:21327329
- Ercc6: ISO PMID:31615563
- Ercc6l: exacerbates, ISO PMID:35150321
- Ergic3 (ERGIC and golgi 3): ameliorates, ISO PMID:27588471 | disease progression, ISO PMID:23374247
- Erp29: ISO from CTD PMID:19381893
- Esco2: ameliorates, ISO PMID:33573689
- Ezh2: disease progression, ISO PMID:24097870
- Fas: ISO PMID:29254206
- Fasn: ISO from CTD PMID:27602772
- Fbl: ISO from CTD PMID:27602772
- Fes: treatment, ISO PMID:31573955
- Fgf10: ISO from ClinVar PMID:27993330
- Fgf18 (fibroblast growth factor 18): ISO PMID:19296538
- Fgf9: ISO PMID:19296538; ISO PMID:19358281 | disease progression, ISO PMID:20464547
- Fgfr4: disease progression, ISO PMID:16061909; ISO PMID:29402970 | exacerbates, ISO PMID:19296538
- Fkbp11: ISO from CTD PMID:27602772
- Flt1: ISO from ClinVar PMID:27993330
- Foxa1: ISO PMID:12234996; ISO PMID:29072684; ISO from CTD PMID:34254728
- Foxo3: ISO from CTD PMID:19380174
- Foxp1 (forkhead box P1): IEP PMID:16023287
- Foxp2: ISO from ClinVar PMID:27993330
- Foxp4: ISO from ClinVar PMID:27993330
- Fpr2: ISO from ClinVar PMID:27993330
- Frzb: severity, ISO PMID:27623992
- Fubp1: ISO PMID:32481602
- Fut2: treatment, ISO PMID:29228607
- Fut8: ISO PMID:29228607
- Gapdh: ISO from CTD PMID:27602772
- Gar1: ISO from CTD PMID:27602772
- Gart: ISO from CTD PMID:27602772
- Gjb2: IDA PMID:16637067
- Gng11: ISO from CTD PMID:24366584
- Gnpnat1: ISO from CTD PMID:27602772
- Golm1 (golgi membrane protein 1): ISO from CTD PMID:27602772
- Gpi: ISO from CTD PMID:27602772
- Gpx3: ISO PMID:23374247
- Grwd1: ISO from CTD PMID:27602772
- Gsdma: ISO PMID:36505798
- Gsdmc: ISO PMID:36505798 | severity, ISO PMID:36505798
- Gsdmd: ISO PMID:36505798
- Gsdme: severity, ISO PMID:36505798
- H1f10 (H1.10 linker histone): ISO from CTD PMID:27602772
- Hells: ISO from CTD PMID:27602772
- Hk1 (hexokinase 1): ISO from CTD PMID:27602772
- Hk2: ISO from CTD PMID:27602772
- Hmgb2: ISO from CTD PMID:24366584
- Hnrnpa1: ISO from CTD PMID:27602772
- Hoxb7: severity, ISO PMID:22911672
- Hras: ISO from ClinVar PMID:11150980; ISO from CTD PMID:26558449
- Hsd17b10: ISO from CTD PMID:19381893
- Hsp90b1: ISO PMID:23374247
- Hspb1: ISO from CTD PMID:19381893
- Htr4: ISO from ClinVar PMID:27993330
- Htra1: disease progression, ISO PMID:24356998
- Idh1: ISO from ClinVar PMID:18772396 | disease progression, ISO PMID:24046070; ISO PMID:29537891
- Idh2: ISO PMID:30128035 | severity, ISO PMID:29465809
- Igf2r: IAGP PMID:12503077
- Ikzf1: ameliorates, ISO PMID:33738286 | exacerbates, ISO PMID:32787735
- Il1r2: disease progression, ISO PMID:31921619 | severity, ISO PMID:29942094
- Impdh2: ISO from CTD PMID:27602772
- Ipo4: ISO from CTD PMID:27602772
- Ipo5: ISO from CTD PMID:27602772
- Iqsec1: disease progression, ISO PMID:24902879
- Irak3: ISO PMID:21278795
- Ireb2: ISO from ClinVar PMID:27993330
- Itgad: severity, ISO PMID:34517527
- Jak2: treatment, ISO PMID:27025877
- Jmjd6: disease progression, ISO PMID:41320721
- Jun: severity, ISO PMID:39972491
- Junb: ISO from CTD PMID:24366584
- Kcnj4: ISO from CTD PMID:30512237
- Klf5: ISO from CTD PMID:27158780
- Kmt2c: disease progression, ISO PMID:32867667 | onset, ISO PMID:30821106
- Kpna2: ISO from CTD PMID:27602772
- Kras: ISO from ClinVar PMID:11745231; ISO PMID:11745231; ISO from CTD PMID:22071784
- Ldha: ISO from CTD PMID:27602772
- Lect2: ameliorates, ISO PMID:30453282
- Lmna: ISO from CTD PMID:19381893
- Lmnb1: ISO from CTD PMID:27602772
- Lrp1b: disease progression, ISO PMID:18948947
- Lrrc56: ISO from ClinVar PMID:11150980
- Map2k1: ISO from CTD PMID:22135231; ISO PMID:29254206
- Map2k4: ISO PMID:12231543 | severity, ISO PMID:21896780
- Map2k7: exacerbates, ISO PMID:34236045
- Map3k8 (mitogen-activated protein kinase kinase kinase 8): exacerbates, ISO PMID:23533274
- Map4k4: ISO PMID:33510968 | ameliorates, ISO PMID:28306189 | exacerbates, ISO PMID:22824148
- Mapk14: exacerbates, ISO PMID:31969449
- Mcl1: severity, ISO PMID:31200834 | treatment, ISO PMID:31200834
- Meox1: ISO from CTD PMID:34837450
- Mier3: ameliorates, ISO PMID:35117188
- Mill1: severity, ISO PMID:35780757
- Mir127: treatment, ISO PMID:27869168
- Mir154: ISO PMID:25386559
- Mir193b: severity, ISO PMID:39972491
- Mir20a: ISO PMID:26560875
- Mir21: ISO PMID:27777637 | disease progression, ISO PMID:29892003
- Mir31: ISO PMID:27215092 | disease progression, ISO PMID:23946296 | severity, ISO PMID:26657862; ISO PMID:29367106
- Mki67: disease progression, ISO PMID:26942465
- Mlh1 (mutL homolog 1): ISO from ClinVar PMID:27993330
- Mre11: ISO from CTD PMID:27602772
- Mrpl12: ISO from CTD PMID:27602772
- Mrps5: ISO from CTD PMID:27602772
- Ms4a1: ISO from CTD PMID:22514692
- Msh2 (mutS homolog 2): ISO PMID:16614121
- Msh3: ISO from CTD PMID:21327329
- Msh6: ISO from CTD PMID:21327329
- Muc1: ISO PMID:8694545
- Muc4: disease progression, ISO PMID:17126950
- Muc5ac (mucin 5AC, oligomeric mucus/gel-forming): ISO from ClinVar PMID:27993330
- Myc: ISO PMID:20033209; ISO from CTD PMID:26656844
- Myd88: ameliorates, ISO PMID:30712876 | treatment, ISO PMID:32140881
- Naa10: ISO from CTD PMID:27602772
- Naip6: ameliorates, ISO PMID:31964418
- Ncapg: ISO from CTD PMID:34419073
- Nell2: severity, ISO PMID:34517527
- Nlrp3: ISO from ClinVar PMID:27993330
- Nop56: ISO from CTD PMID:27602772
- Nop58: ISO from CTD PMID:27602772
- Npm1: ISO from CTD PMID:27602772
- Npm3: ISO from CTD PMID:27602772
- Nucleolin (nucleolin multifunctional protein): ISO from CTD PMID:27602772
- Nudt21: ISO from CTD PMID:27602772
- Nuf2: disease progression, ISO PMID:32226507
- Ogg1: ISO from CTD PMID:23951099
- Pabpc4 (poly(A) binding protein, cytoplasmic 4): ISO from CTD PMID:27602772
- Pcbd1: ISO from CTD PMID:27602772
- Pdcd1: severity, ISO PMID:34517527
- Pign: ISO from CTD PMID:27602772
- Pik3ca: ISO from ClinVar PMID:15016963; ISO from CTD PMID:22135231
- Pik3r1 (phosphoinositide-3-kinase regulatory subunit 1): ISO PMID:26695082
- Pitx2 (paired-like homeodomain 2): ISO from ClinVar PMID:27993330
- Plcg1: exacerbates, ISO PMID:33077911
- Plod2: disease progression, ISO PMID:29072684
- Pold1: exacerbates, ISO PMID:33442399
- Polr1d: ISO from CTD PMID:27602772
- Pou6f1 (POU class 6 homeobox 1): disease progression, ISO PMID:35504868
- Ppan: ISO from CTD PMID:27602772
- Ppp3ca: ISO from CTD PMID:27158780
- Pramex1: ISO PMID:27241212
- Prdm1: exacerbates, ISO PMID:28378641
- Prkn: ISO from ClinVar PMID:10072423
- Prnp: severity, ISO PMID:39972491
- Psat1: ISO from CTD PMID:27602772
- Ptch1: ISO from ClinVar PMID:27993330; ISO PMID:33359005
- Pten: ISO from ClinVar PMID:27993330
- Ptpn13: ISO PMID:22245727 | exacerbates, ISO PMID:33536603 | susceptibility, ISO PMID:19672627
- Ptprb: ISO PMID:7981622 | disease progression, ISO PMID:29254206
- Ptprj: susceptibility, ISO PMID:19672627
- Rac1: ameliorates, ISO PMID:32366477 | exacerbates, ISO PMID:31779616
- Raf1: ISO from ClinVar PMID:10064593
- Rangrf: ISO from CTD PMID:27602772
- Rarb: ISO PMID:26695082
- Rasa1: ISO from CTD PMID:27158780
- Rb1: ISO from ClinVar PMID:27993330
- Rbm10: ISO PMID:22980975; ISO PMID:29085465; ISO PMID:30955253
- Rcl1: ISO from CTD PMID:27602772
- Rfc4: ISO from CTD PMID:27602772
- Rin3: ISO from ClinVar PMID:27993330
- Rnaseh2a: ISO from CTD PMID:34254728
- Ros1: ISO from CTD PMID:22215748; ISO from ClinVar PMID:27993330
- Rpl10a: ISO from CTD PMID:27602772
- Rpl13a: ISO from CTD PMID:27602772
- Rpl27a (ribosomal protein L27A): ISO from CTD PMID:27602772
- Rpl36a: ISO from CTD PMID:27602772
- Rpsa: ISO from CTD PMID:27602772
- Rrm1 (ribonucleotide reductase catalytic subunit M1): ISO from CTD PMID:27602772
- Rrm2: ISO from CTD PMID:27602772
- Rrs1: ISO from CTD PMID:27602772
- Runx1: ISO PMID:28926105
- Satb1: ISO from CTD PMID:27602772
- Sdc1: ISO PMID:23374247
- Serpina3n: ISO PMID:8620411
- Setd2: ameliorates, ISO PMID:33223508 | exacerbates, ISO PMID:27687306; ISO PMID:28202515 | severity, ISO PMID:33707235
- Sfn: ISO from CTD PMID:19381893
- Sftpc: ISO from CTD PMID:25851810
- Sfxn1: ISO from CTD PMID:27602772
- Shmt1: ISO from CTD PMID:27602772
- Slc15a2: ISO from CTD PMID:27602772
- Slc19a1: ISO from ClinVar PMID:15457444; ISO from CTD PMID:27602772
- Slc1a5: disease progression, ISO PMID:26279756
- Slc22a18: ISO from ClinVar PMID:27993330 | disease progression, ISO PMID:32726996
- Slc3a2: disease progression, ISO PMID:19171406
- Slc4a4: ISO from CTD PMID:27602772
- Slc4a7: ISO from CTD PMID:27602772
- Slc7a5: disease progression, ISO PMID:19171406; ISO PMID:26279756
- Smad4: ISO from ClinVar PMID:10479724
- Smarcc1: ISO from CTD PMID:27602772
- Snord22: ISO from CTD PMID:27602772
- Snrpb: severity, ISO PMID:22876301
- Snrpe (small nuclear ribonucleoprotein polypeptide E): severity, ISO PMID:22876301
- Snrpg: ISO from CTD PMID:27602772
- Sod2 (superoxide dismutase 2): ISO from CTD PMID:19381893
- Sos1 (SOS Ras/Rac guanine nucleotide exchange factor 1): ISO from CTD PMID:27158780
- Sox2: ISO from CTD PMID:25184679
- Sox30: disease progression, ISO PMID:26330328
- Sox4: ISO PMID:29882245
- Spop: ISO PMID:31105033 | ameliorates, ISO PMID:30607139
- Src: severity, ISO PMID:12826049
- Srm: ISO from CTD PMID:27602772
- Srr: ISO from CTD PMID:27602772
- Srsf1: severity, ISO PMID:23071587
- Srsf2: severity, ISO PMID:23071587
- Stk11: ISO from CTD PMID:24793789; ISO from ClinVar PMID:27993330
- Stk39: ISO from CTD PMID:27602772
- Strbp: ISO from CTD PMID:27602772
- Suclg2: ISO from CTD PMID:27602772
- Sult1a1: ISO PMID:14688021
- Syt13 (synaptotagmin 13): severity, ISO PMID:34517527
- Tert: susceptibility, ISO PMID:19955392; ISO PMID:23738012; ISO PMID:23908149; 2 more
- Tf: ISO from CTD PMID:19381893
- Tgfb2: ISO from ClinVar PMID:27993330
- Timm10: ISO from CTD PMID:27602772
- Timm8a1: ISO from CTD PMID:27602772
- Timp3: ISO PMID:23374247
- Tk1: ISO from CTD PMID:27602772
- Tlr4: ISO from ClinVar PMID:27993330
- Tnfsf10: ISO from CTD PMID:24345465
- Tns1: disease progression, ISO PMID:38696904
- Tomm40: ISO from CTD PMID:27602772
- Top2a: ISO from CTD PMID:27602772 | disease progression, ISO PMID:32201520
- Tp53 (tumor protein p53): ISO from ClinVar PMID:12700230; ISO from CTD PMID:26206333
- Tp63: ISO from CTD PMID:24880342
- Tpi1: ISO from CTD PMID:27602772
- Traf4: ISO PMID:29254206
- Trpv1: ISO PMID:27436516
- Ttf1: ISO from CTD PMID:25851810
- Ttr: ISO PMID:26943652
- Tyms: ISO from CTD PMID:27602772
- Ubr5 (ubiquitin protein ligase E3 component n-recognin 5): ameliorates, ISO PMID:32867711
- Uck2: ISO from CTD PMID:27602772
- Vav1: ISO from CTD PMID:27158780
- Wrap53: severity, ISO PMID:28347242
- Xpc: ISO from CTD PMID:21327329 | disease progression, ISO PMID:17508409 | treatment, ISO PMID:21327329
- Xpo1: exacerbates, ISO PMID:33268793
- Xrcc1 (X-ray repair cross complementing 1): severity, ISO PMID:20003463 | susceptibility, ISO PMID:11104903
- Xrcc5: ISO from CTD PMID:27602772
- Xrcc6: ISO from CTD PMID:27602772
- Zfhx3: ameliorates, ISO PMID:32653938

Shown not to apply (2):
- Clptm1l : no association, ISO PMID:24861918
- Msh2 : no association, ISO PMID:16614121

Further genes annotated to more specific terms (8):
Dnmt1, Mir497, Gstp1, Mir19a, Mir345, Egr1, Mir130a, Mir144
